# ACAGAGU

Organism: Homo sapiens
Source: miEAA, miRBase Seed family mature

microRNAs (1):
hsa-miR-4797-5p
